renal tubular secretion (GO:0097254)
Homo sapiens, miEAA, GO Annotations indirect mature

microRNAs (49):
- hsa-miR-211-5p
- hsa-miR-3175
- hsa-miR-6793-5p
- hsa-miR-6749-3p
- hsa-miR-1236-3p
- hsa-miR-4510
- hsa-miR-1470
- hsa-miR-1247-3p
- hsa-miR-6883-5p
- hsa-miR-6832-3p
- hsa-miR-6127
- hsa-miR-4739
- hsa-miR-296-3p
- hsa-miR-4537
- hsa-miR-877-3p
- hsa-miR-6748-5p
- hsa-miR-149-3p
- hsa-miR-3911
- hsa-miR-581
- hsa-miR-6133
- hsa-miR-660-3p
- hsa-miR-4756-5p
- hsa-miR-6759-5p
- hsa-miR-4685-3p
- hsa-miR-5193
- hsa-miR-6785-5p
- hsa-miR-4667-3p
- hsa-miR-6734-3p
- hsa-miR-1321
- hsa-miR-204-5p
- hsa-miR-4691-5p
- hsa-miR-659-5p
- hsa-miR-2909
- hsa-miR-644a
- hsa-miR-642a-5p
- hsa-miR-6129
- hsa-miR-1238-3p
- hsa-miR-6792-3p
- hsa-miR-6827-5p
- hsa-miR-4287
- hsa-miR-8065
- hsa-miR-6130
- hsa-miR-147a
- hsa-miR-4728-5p
- hsa-miR-6881-3p
- hsa-miR-6818-5p
- hsa-miR-6780a-3p
- hsa-miR-670-3p
- hsa-miR-7111-3p
